Organism: Homo sapiens
Source: Enrichr library Rummagene transcription factors
Set type: gene sets mined from supplementary tables of open-access papers
Resource: https://rummagene.com/

Genes (36):
ACTR5, ACTRT2, ADPRH, AHSP, BICRAL, BTG3, CHST10, DNASE2B, DOK2, EDA2R, GARIN3, GNAL, GRM5, HOXD4, ICA1L, IL25, MMP2, MYO16, NOSIP, NPAS2, NTRK3, NXNL1, PLA2G4C, PRAF2, PRKAB2,
PTPN22, RIN1, RING1, SLC12A8, SLC25A20, TBX6, TFPI2, TMEM43, ZNF267, ZNF836, ZNF841

Set: PMC3470785-NIHMS377161-supplement-3.pdf-350-SP2 SP2
Study: PMC3470785
